# Tracheobronchial leiomyomatosis

Organism: Homo sapiens
Source: Human Phenotype Ontology gene annotations

Genes with this phenotype in their diseases (2):
- COL4A6 (collagen type IV alpha 6 chain): X-linked Alport syndrome-diffuse leiomyomatosis (ORPHA:1018, occasional)
- COL4A5 (collagen type IV alpha 5 chain): X-linked Alport syndrome-diffuse leiomyomatosis (ORPHA:1018, occasional)

Identifier: HP:0006524
Parent terms: is a Neoplasm of the tracheobronchial system
